# PGBD3

Organism: Homo sapiens
Source: Harmonizome dataset Pathway Commons Protein-Protein Interactions
Set type: interacting protein
Association: protein-protein associations from low-throughput or high-throughput protein-protein interaction data
Measurement: association by data aggregation

piggyBac transposable element derived 3. This gene is a member of a small family of genes derived from piggyBac transposable elements. The encoded protein contains a zinc-ribbon domain characteristic of transposon-derived proteins and may function as a regulator of transcription. Naturally-occurring readthrough transcription occurs between this gene and the adjacent ERCC6 gene (GeneID 2074), and results in a fusion protein that shares sequence with the product of each individual gene. The readthrough locus is represented by GeneID:101243544. There are several pseudogenes for this gene on chromosomes 4, 5 and 12. [provided by RefSeq, Mar 2013] (NCBI Entrez Gene Database, 267004)

Genes (1):
HOXA11

Link: http://www.ncbi.nlm.nih.gov/gene/267004
